Organism: Homo sapiens
Source: Harmonizome dataset HMDB Metabolites of Enzymes
Set type: metabolite
Association: protein-metabolite associations by manual literature curation
Measurement: association by literature curation

Genes (80):
- PISD (phosphatidylserine decarboxylase)
- ATP11A (ATPase phospholipid transporting 11A)
- PLCD1 (phospholipase C delta 1)
- PLCB3 (phospholipase C beta 3)
- ATP11B (ATPase phospholipid transporting 11B (putative))
- PITPNC1 (phosphatidylinositol transfer protein cytoplasmic 1)
- ATP9A (ATPase phospholipid transporting 9A)
- PIGM (phosphatidylinositol glycan anchor biosynthesis class M)
- ATP10D (ATPase phospholipid transporting 10D (putative))
- PLSCR5 (phospholipid scramblase family member 5)
- PIGV (phosphatidylinositol glycan anchor biosynthesis class V)
- PIGO (phosphatidylinositol glycan anchor biosynthesis class O)
- ACAP1 (ArfGAP with coiled-coil, ankyrin repeat and PH domains 1)
- ATP8B4 (ATPase phospholipid transporting 8B4 (putative))
- PIGC (phosphatidylinositol glycan anchor biosynthesis class C)
- PIK3CB (phosphatidylinositol-4,5-bisphosphate 3-kinase catalytic subunit beta)
- PLCE1 (phospholipase C epsilon 1)
- ASAP1 (ArfGAP with SH3 domain, ankyrin repeat and PH domain 1)
- ATP8B3 (ATPase phospholipid transporting 8B3)
- PLSCR4 (phospholipid scramblase 4)
- PIGW (phosphatidylinositol glycan anchor biosynthesis class W)
- PIGA (phosphatidylinositol glycan anchor biosynthesis class A)
- PIGS (phosphatidylinositol glycan anchor biosynthesis class S)
- PIK3CD (phosphatidylinositol-4,5-bisphosphate 3-kinase catalytic subunit delta)
- PTDSS1 (phosphatidylserine synthase 1)
- PLSCR2 (phospholipid scramblase 2)
- PIGB (phosphatidylinositol glycan anchor biosynthesis class B)
- PLSCR1 (phospholipid scramblase 1)
- PIGF (phosphatidylinositol glycan anchor biosynthesis class F)
- PITPNA (phosphatidylinositol transfer protein alpha)
- PIGH (phosphatidylinositol glycan anchor biosynthesis class H)
- PLEKHA8 (pleckstrin homology domain containing A8)
- PLCZ1 (phospholipase C zeta 1)
- PITPNM3 (PITPNM family member 3)
- PREX1 (phosphatidylinositol-3,4,5-trisphosphate dependent Rac exchange factor 1)
- PITPNM2 (phosphatidylinositol transfer protein membrane associated 2)
- PLTP (phospholipid transfer protein)
- PIGY (phosphatidylinositol glycan anchor biosynthesis class Y)
- PLSCR3 (phospholipid scramblase 3)
- ATP10B (ATPase phospholipid transporting 10B (putative))
- PLCXD3 (phosphatidylinositol specific phospholipase C X domain containing 3)
- PTDSS2 (phosphatidylserine synthase 2)
- ATP8A1 (ATPase phospholipid transporting 8A1)
- PLCB2 (phospholipase C beta 2)
- PLA1A (phospholipase A1 member A)
- PLCH2 (phospholipase C eta 2)
- PLCH1 (phospholipase C eta 1)
- PIGQ (phosphatidylinositol glycan anchor biosynthesis class Q)
- PLCG1 (phospholipase C gamma 1)
- PIGN (phosphatidylinositol glycan anchor biosynthesis class N)
- PTEN (phosphatase and tensin homolog)
- PLCB4 (phospholipase C beta 4)
- PIGT (phosphatidylinositol glycan anchor biosynthesis class T)
- INPPL1 (inositol polyphosphate phosphatase like 1)
- PIGU (phosphatidylinositol glycan anchor biosynthesis class U)
- PIK3CG (phosphatidylinositol-4,5-bisphosphate 3-kinase catalytic subunit gamma)
- TPTE2 (transmembrane phosphoinositide 3-phosphatase and tensin homolog 2)
- PLCG2 (phospholipase C gamma 2)
- PIGG (phosphatidylinositol glycan anchor biosynthesis class G (EMM blood group))
- PIP4P1 (phosphatidylinositol-4,5-bisphosphate 4-phosphatase 1)
- PLCXD1 (phosphatidylinositol specific phospholipase C X domain containing 1)
- ATP8A2 (ATPase phospholipid transporting 8A2)
- PITPNM1 (phosphatidylinositol transfer protein membrane associated 1)
- INPP5D (inositol polyphosphate-5-phosphatase D)
- ATP8B1 (ATPase phospholipid transporting 8B1)
- PLCB1 (phospholipase C beta 1)
- PLCD3 (phospholipase C delta 3)
- PLCD4 (phospholipase C delta 4)
- PIGZ (phosphatidylinositol glycan anchor biosynthesis class Z (Gwada blood group))
- PLCXD2 (phosphatidylinositol specific phospholipase C X domain containing 2)
- PITPNB (phosphatidylinositol transfer protein beta)
- PIP4P2 (phosphatidylinositol-4,5-bisphosphate 4-phosphatase 2)
- PIK3C3 (phosphatidylinositol 3-kinase catalytic subunit type 3)
- PIK3CA (phosphatidylinositol-4,5-bisphosphate 3-kinase catalytic subunit alpha)
- ATP11C (ATPase phospholipid transporting 11C (ATP11C blood group))
- PIGL (phosphatidylinositol glycan anchor biosynthesis class L)
- ATP10A (ATPase phospholipid transporting 10A (putative))
- PIGX (phosphatidylinositol glycan anchor biosynthesis class X)
- CAVIN2 (caveolae associated protein 2)
- ATP8B2 (ATPase phospholipid transporting 8B2)

Gene list: PIP(16:2(9Z,12Z)/22:3(10Z,13Z,16Z))
Link: http://www.hmdb.ca/metabolites/HMDB09945
